phototransduction, visible light
Mus musculus, Gene Ontology annotations

The sequence of reactions within a cell required to convert absorbed photons from visible light into a molecular signal. A visible light stimulus is electromagnetic radiation that can be perceived visually by an organism; for organisms lacking a visual system, this can be defined as light with a wavelength within the range 380 to 780 nm.

Identifier: GO:0007603
Synonyms: visual cascade; visual transduction
Parent terms: is a phototransduction; is a detection of visible light
Child terms with annotated genes: G protein-coupled opsin signaling pathway (8)
Aspect: biological process
Evidence codes: IBA biological aspect of ancestor; IEA electronic annotation; IMP mutant phenotype; ISO sequence orthology; ISS sequence or structural similarity

Genes annotated directly (6):
- Gnb1 (guanine nucleotide binding protein (G protein), beta 1): acts upstream of or within, ISO PMID:2328987
- Rho (rhodopsin): involved in, ISS
- Aipl1 (aryl hydrocarbon receptor-interacting protein-like 1): acts upstream of or within, IMP (occurs in retina) PMID:15365173
- Gnat1 (G protein subunit alpha transducin 1): involved in, IBA; IEA; ISO
- Pde6c (phosphodiesterase 6C, cGMP specific, cone, alpha prime): acts upstream of or within, IMP (occurs in cone retinal bipolar cell) PMID:16723493 | involved in, IMP PMID:37384398
- Gnat3 (G protein subunit alpha transducin 3): involved in, IBA

Further genes annotated to more specific terms (5):
Gnat2, Rgs9, Opn4, Pcp2, Gnb3
